Organism: Drosophila melanogaster
Source: Alliance of Genome Resources curated wild-type expression

Genes expressed here (6):
- Pde6 (Phosphodiesterase 6): (adult stage, RNA in situ) PMID:16232123
- rumpel (rumpel): (adult stage, RNA in situ) PMID:22496733
- salt (salty dog): (adult stage, RNA in situ) PMID:19018044
- Uro (Urate oxidase): (adult stage, in situ reporter) PMID:20060894
- Btnd (Biotinidase): (adult stage, RNA in situ) PMID:22496733
- sesB (stress-sensitive B): (adult stage, immunohistochemistry) PMID:20009008

Further genes annotated to more specific terms (6):
CapaR, ClC-a, Drip, Lkr, Prip, tsh

Structure: adult main segment of Malpighian tubule
Third most distal segment of the adult Malpighian tubule.
Identifier: FBbt:00005731
Parent terms: is a adult Malpighian tubule segment; is a main segment of Malpighian tubule; part of adult upper Malpighian tubule
Child terms with annotated genes: adult Malpighian tubule stellate cell of main segment (5); adult Malpighian tubule principal cell of main segment (2)
